Organism: Homo sapiens
Source: Enrichr library UK Biobank GWAS v1
Set type: genes mapped to variants associated with a trait
Resource: https://www.ukbiobank.ac.uk/tag/gwas/

Genes (11):
- APOE (apolipoprotein E)
- LPA (lipoprotein(a))
- PSRC1 (proline and serine rich coiled-coil 1)
- CDKN2B (cyclin dependent kinase inhibitor 2B)
- FHDC1 (FH2 domain containing 1)
- DCUN1D4 (defective in cullin neddylation 1 domain containing 4)
- SATB1 (SATB homeobox 1)
- FES (FES proto-oncogene, tyrosine kinase)
- TRIB1 (tribbles pseudokinase 1)
- IGF2BP1 (insulin like growth factor 2 mRNA binding protein 1)
- LDLR (low density lipoprotein receptor)

Gene list: Takes aspirin 6154 1
